# microtubule binding (GO:0008017)

Organism: Danio rerio
Source: FishEnrichr library GO Molecular Function 2018
Set type: genes annotated to a Gene Ontology molecular function

Genes (151):
apc, arl3b, camsap1a, camsap1b, camsap2a, camsap2b, camsap3, ccdc69, ccdc88aa, ccdc88b, ccdc88c, ccsapb, cenpe, cep57l1, cetn2, cetn3, cetn4, cfap157, ckap5, clasp2, dnm1a, dnm1b, dnm1l, dnm2a, dnm3a,
efcab11, eml1, eml2, eml3, fcho1, fcho2, gapdh, hook1, hook2, kif11, kif13a, kif13ba, kif13bb, kif14, kif15, kif16ba, kif16bb, kif17, kif18a, kif19, kif1aa, kif1ab, kif1b, kif1c, kif20a,
kif20ba, kif20bb, kif21a, kif21b, kif22, kif23, kif25, kif26aa, kif26ab, kif26ba, kif26bb, kif2a, kif2c, kif3a, kif3b, kif3cb, kif4, kif5aa, kif5ab, kif5ba, kif5bb, kif5c, kif6, kif7, kifc1,
kifc3, LOC100001114, LOC793338, map1aa, map1ab, map1b, map1lc3a, map1lc3b, map1lc3c, map1lc3cl, map1sa, map1sb, map2, map4l, map6a, map6b, mapre1a, mapre1b, mapre2, mapre3a, mapre3b, maptb, mtcl1, mtcl3a, mtus1a,
mtus1b, mtus2a, mxa, mxb, mxc, mxd, mxe, mxf, mxg, nde1, ndel1a, ndel1b, nusap1, opa1, pafah1b1a, pafah1b1b, saxo2, saxo6, sb:cb449, sgip1a, sgip1b, si:busm1-105l16, si:ch1073-266p11, si:ch1073-365p7, si:ch211-153a8,
si:ch211-163b2, si:ch211-257p13, si:ch211-51a19, si:ch211-63b16, si:ch73-375g18, si:dkey-103d23, si:dkey-1f12, si:dkey-207l24, si:dkey-21o22, si:dkey-26i13, si:dkey-32e23, si:dkey-88n24, si:dkey-96l17, si:dkeyp-110c12, ska1, ska2, spast, stard9, tubgcp2, tubgcp3, tubgcp4, tubgcp5, zgc:174719, zgc:56231, znf207a,
znf207b
